oxidoreductase activity, acting on a sulfur group of donors, NAD(P) as acceptor
Gallus gallus, Gene Ontology annotations

Catalysis of an oxidation-reduction (redox) reaction in which a sulfur-containing group acts as a hydrogen or electron donor and reduces NAD or NADP.

Identifier: GO:0016668
Synonyms: oxidoreductase activity, acting on NADH or NADPH, disulfide as acceptor; oxidoreductase activity, acting on NADH or NADPH, disulphide as acceptor; oxidoreductase activity, acting on sulphur group of donors, NAD or NADP as acceptor
Parent terms: is a oxidoreductase activity, acting on a sulfur group of donors
Child terms with annotated genes: dihydrolipoyl dehydrogenase (NADH) activity (1); glutathione-disulfide reductase (NADPH) activity (2); protein-disulfide reductase [NAD(P)H] activity (6)
Aspect: molecular function
Evidence codes: IEA electronic annotation

Genes annotated directly: enables, IEA (4):
DLD TXNRD1 TXNRD2 TXNRD3

Further genes annotated to more specific terms (4):
TXNDC17, NXN, SELENOT, GSR
